CORVET complex
Canis lupus familiaris, Gene Ontology annotations

A multimeric protein complex that acts as an endosomal tethering complex (CORVET = class C core vacuole/endosome tethering) by cooperating with Rab GTPases to capture endosomal vesicles and trap them prior to the action of SNAREs; the complex is involved in endo-lysosomal biogenesis and required for transport between endosome and vacuole. The Saccharomyces cerevisiae complex contains Vps8p, Vps3p, Pep5p, Vps16p, Pep3p, and Vps33p.

Identifier: GO:0033263
Parent terms: is a vesicle tethering complex; part of endosome
Aspect: cellular component
Evidence codes: IBA biological aspect of ancestor; IEA electronic annotation

Genes annotated directly (6):
- TGFBRAP1 (transforming growth factor beta receptor associated protein 1): part of, IBA; IEA
- VPS11 (VPS11 core subunit of CORVET and HOPS complexes): part of, IEA
- VPS16 (VPS16 core subunit of CORVET and HOPS complexes): part of, IEA
- VPS33A (VPS33A core subunit of CORVET and HOPS complexes): part of, IBA; IEA
- VPS33B (VPS33B late endosome and lysosome associated): part of, IBA
- VPS8 (VPS8 subunit of CORVET complex): part of, IBA; IEA
